Organism: Rattus norvegicus
Source: Rat Genome Database disease ontology annotations
Evidence codes: ISO sequence orthology

Genes annotated directly (2):
- Ryr2 (ryanodine receptor 2): ISO from ClinVar PMID:25741868
- Myh7 (myosin heavy chain 7): ISO from ClinVar PMID:22958901

Disease: microcephalic osteodysplastic primordial dwarfism type I
An osteochondrodysplasia that is a form of microcephalic osteodysplastic primordial dwarfism that is characterized by dwarfism, microcephaly, mental retardation, brain malformations, and ocular, auditory sensory deficits and that has material basis in homozygous or compound heterozygous mutation in the RNU4ATAC gene, encoding a small nuclear RNA component of the U12-dependent spliceosome, on chromosome 2q14.2.
Identifier: DOID:0060608
Synonyms: brachymelic primordial dwarfism; cephaloskeletal dysplasia; low-birth-weight dwarfism with skeletal dysplasia; microcephalic osteodysplastic primordial dwarfism type 1; MOPD 1; MOPD1
Parent terms: is a autosomal recessive disease; is a Microcephalic Osteodysplastic Primordial Dwarfism
